hsa-miR-3679-5p
Homo sapiens, ENCORI (starBase), predicted sites supported by Argonaute CLIP-seq

Targets (487):
ABCA2, ABCC5, ABL2, ABLIM1, AC009879.3, AC013489.1, AC021087.5, AC068831.6, AC087721.2, AC253536.7, ADAM10, ADARB1, ADD2, ADM2, ADO, ADORA1, AFF4, AGAP1, AGO4, AGPAT4, AHDC1, AHNAK, AIRIM, AK3, AL109827.1,
AL603832.3, ALDH2, ALG9, ANKFY1, ANKRD52, AREL1, ARF3, ARHGAP29, ARHGEF6, ARID5B, ARK2N, ARL4D, ARRB1, ATM, ATN1, ATOSA, ATP11A, ATP2B1, ATP6V1C1, ATP9A, ATXN10, BAZ2B, BBX, BCAM, BFAR,
BMPR2, BNC2, BRD4, BRWD3, BTBD7, C11orf58, C1RL, C3orf52, C4BPB, CACNG3, CALU, CAMK4, CARD8, CBLL1, CBX5, CCDC50, CCND3, CD2AP, CD93, CDC42SE1, CELF2, CEMIP2, CEP170, CHL1, CHTOP,
CHURC1, CLASP2, CLDN11, CMTM4, CNST, COL15A1, COL18A1, COPA, CRTAP, CRTC2, CRTC3, CTSK, CUX1, DCUN1D1, DDT, DDX39A, DDX3X, DDX49, DENND6A, DET1, DGAT1, DISC1, DLC1, DLG4, DMXL1,
DNA2, DNAJC7, DSEL, DST, DSTN, DUSP18, DYRK1B, DYRK2, E2F8, EHF, EIF4A1, EIF4A3, EMP3, ENTPD4, EPG5, EPHA2, ERBB3, ERBB4, ERN1, FBXL20, FBXO45, FGD6, FGF14, FLOT2, FMNL3,
FNDC3B, FOXC1, FOXJ2, FOXM1, FOXN2, FOXP1, FOXRED2, FRMD4A, FXR2, FXYD6, FYCO1, GAB1, GATA2, GATAD2B, GCNT4, GGA3, GINS2, GIT1, GLCE, GLUD1, GLYR1, GNPNAT1, GOLGA8A, GPR157, GRAMD4,
GTSE1, GUCD1, HAPSTR1, HELLS, HERC1, HIPK2, HMGA1, HMGA2, HMGB1, HMGN1, HMGN3, HMGXB4, HMOX1, HNRNPC, HOXB8, HTATIP2, HUWE1, HYCC2, IFIT2, IFITM2, IFITM3, IKZF4, ILRUN, INSR, IQCB1,
IRAK2, IREB2, IRS1, ISG20L2, ITGA1, ITGA5, ITGB8, ITPRIPL2, KCTD13, KDM5B, KDR, KHDC4, KIAA0753, KIAA1549, KIAA1671, KIF1B, KLF7, KLHL3, KLHL31, KMT2A, KMT2C, KRIT1, KRR1, LAMC1, LASP1,
LDLR, LIMK1, LRRC20, LRRC4, LRRC41, LRRC8A, LSAMP, LZTS2, MAGT1, MAP3K2, MAPK14, MAPK7, MAPK8IP2, MCC, MCL1, MDM4, MDN1, MED1, MED13, MED14, MED24, METTL9, MEX3B, MEX3C, MFHAS1,
MGA, MINK1, MIS18BP1, MLEC, MLLT6, MLXIP, MMACHC, MMRN1, MOB3A, MPZ, MPZL1, MRAS, MSTO1, MYCT1, NAV2, NCEH1, NCR3LG1, NDRG1, NDST1, NECAP1, NEDD8, NEK4, NEU3, NF1, NFAT5,
NFATC2IP, NFIB, NFIC, NFS1, NFYC, NHLRC3, NHSL3, NISCH, NKTR, NME6, NOLC1, NOTCH2, NOVA2, NR4A1, NRP1, NRP2, NSD1, NSD2, NSFL1C, NTSR1, NUP98, NUSAP1, OAS2, OPRD1, ORMDL1,
OSBPL11, PAK2, PARP14, PBXIP1, PCDH18, PCDH9, PCYOX1, PDCD6, PDE2A, PDE4D, PDPR, PDXP, PEG10, PHACTR2, PHACTR4, PHC3, PHF14, PHF3, PIEZO1, PITPNA, PLAU, PLCXD1, PLEKHA2, PLEKHB1, PNN,
PODXL2, POLDIP3, POLE3, POU2F1, POU3F3, PPM1A, PPP1R12B, PPP2R3A, PPP2R5D, PPRC1, PRC1, PRDM1, PRELP, PRKACB, PRKAR1A, PRLR, PROSER3, PRPS1, PRRC2C, PRXL2C, PSMA5, PSMD11, PSMD12, PSME3, PSMF1,
PXK, R3HDM1, RAD23A, RAI1, RASSF8, RBBP6, RBBP7, RBPMS2, RETREG2, RFC3, RHOC, RMND5A, RNF123, RNF187, RNF217, RNF24, RPL14, RPL23A, RPRD1B, RPRD2, RPSA, RRAGD, RSBN1, RUNX1T1, SAMD4A,
SBNO1, SCARB1, SDC3, SDE2, SEH1L, SELENON, SEPTIN11, SEPTIN8, SERPINE1, SESN3, SETD1A, SF1, SF3B2, SIK3, SLAIN2, SLC17A5, SLC25A44, SLC29A2, SLC30A7, SLC30A9, SLC35E2B, SLC39A6, SLC6A6, SLC7A11, SLC7A6,
SLC8A1, SLC9A1, SLPI, SMAP2, SNRPB2, SNU13, SNX12, SNX27, SOS2, SOX5, SP3, SRSF2, SS18, SSR1, STAG1, STAM, STARD4, STC1, STK4, STRAP, STXBP1, STYX, SYNCRIP, SYNPO2L, SYPL1,
SYT1, SYT5, TAOK1, TAOK2, TEAD1, THAP1, THBS1, THRAP3, TIAM1, TINF2, TJP1, TLNRD1, TM4SF1, TMED7, TMEM120A, TMEM39B, TMEM63B, TNFAIP3, TNFRSF21, TNPO1, TNPO2, TOB2, TOR1AIP2, TOR1B, TP53BP1,
TPGS2, TRAK2, TRIM14, TRIM24, TRIM44, TRPM7, TRPV4, TSEN2, TSG101, TSPAN14, TSPAN31, TTC14, TTC39C, TUBG1, UACA, UBAP2, UBE2Z, UBN2, UBP1, UBR4, UBR7, UBTF, UBXN2B, UCKL1, ULK3,
USP9X, VEPH1, VEZF1, VKORC1L1, VPS13A, VPS13D, VPS26A, VPS36, VPS41, VRTN, VXN, WDFY3, WDR7, WIZ, XYLT1, YAF2, YAP1, YIPF5, Z83844.2, ZDHHC23, ZFHX4, ZKSCAN1, ZMAT3, ZNF107, ZNF138,
ZNF141, ZNF257, ZNF444, ZNF532, ZNF592, ZNF737, ZNF805, ZNF85, ZNF875, ZNF92, ZSCAN25, ZXDB
